# protein-DNA-RNA complex disassembly

Organism: Canis lupus familiaris
Source: Gene Ontology annotations
Aspect: biological process
Evidence codes: IEA electronic annotation

The disaggregation of a protein-DNA-RNA complex into its constituent components.

Genes annotated directly (1):
- PIF1 (PIF1 5'-to-3' DNA helicase): involved in, IEA

Identifier: GO:0001117
Parent terms: is a protein-DNA-RNA complex organization; is a protein-containing complex disassembly
